# TCF23 (transcription factor 23)

Organism: Homo sapiens
Source: ChEA3 tissue library, circulatory
Content: genes co-expressed with the factor in samples of this tissue

Co-expressed genes (300):
SPIB, TMEM213, ZNF556, KIF6, RHD, FRRS1L, PLEKHD1, CTC-281F24.3, CFAP74, SLC14A2, HERC2P8, RP11-586D19.1, SAG, LILRA2, GREB1, HERC2P5, FAM227A, RP11-111M22.2, HCAR1, NANOG, WDR31, TMEM266, FAM221A, SEC14L5, YWHAQP5,
SYCP3, ZNF382, ZNF383, OPRD1, C5AR2, PCBD2, SPN, PRDM7, FBXO48, MRPS17P1, TSPAN10, RP11-1016B18.1, RP11-153I24.5, ZNF665, SLC9A4, AP4S1, MCF2L2, MLANA, NPFFR1, ZNF345, SLC24A4, ZNF793, TRIM73, FCAR, ZC3H12D,
CDH7, CYP4F8, ZKSCAN3, ZNF273, C3orf62, CHRNA7, KLHL33, MYCBPAP, SVOP, DUSP28, ZNF554, LRRC74B, ZNF430, PRSS27, GIPR, WDR17, KIR3DX1, HAMP, FBXO27, ZNF674, SPIRE2, ZNF713, UPB1, SH2D3A, GPLD1,
HYCC2, SLC27A5, ZNF527, KCNA7, CACNA1A, CFAP97D1, AP003068.18, GNG4, RNF125, PGBD4, SMIM31, TMC4, AS3MT, AC010287.1, CDC20B, ZNF835, SRGAP3, ZNF483, ZCCHC8, METTL21A, C16orf54, ZNF101, FOXL2NB, ZNF208, CYP1A2,
CTCFL, ACSL6, ZNF891, ZNF774, VWA5B1, GRAMD4P3, DMAC2L, HYKK, ADGRF1, SCIN, IYD, NEK5, DNAAF1, SFXN2, FZD3, CASP8, RP11-515E23.1, BCL2L15, ZNF766, LAX1, ZNF396, SDK2, DISP2, ZNF566, ZNF493,
GABPB2, TRMT9B, CA5A, TCEANC, ARIH1, CATSPER2, TRIM52, AC016712.1, RSKR, DCDC1, BDH1, ZFP82, RP11-231P20.2, MGAT4C, PIAS2, SRARP, CTRC, MAP3K13, SACK1F, PRAM1, RNF157, VENTX, TOGARAM2, INAVA, BNIP3P28,
HOGA1, TRMT10B, SCN3B, PTBP2, ANKS4B, CATSPERG, WDR93, RP11-229P13.2, GNRHR2, TMEM236, CD226, GTF2IRD2, HLA-DQA1, RP11-307A17.2, RASSF6, PTGES3L, SLC4A5, CTD-2026D20.3, SSTR2, SUZ12P1, MOGAT3, SPRYD4, SLC35E3, CYP3A5, RIC3,
FAM153CP, RP5-1000K24.2, GPR85, CFAP92, BBIP1, PLA2G4D, PPP2R5C, MIR9-1HG, CCDC38, GCNT3, ZNF660, AVIL, ANXA13, PLA2G2D, DENND2C, RP11-58E21.1, ZNF431, PROM2, RP11-346I3.2, PLXDC1, ZNF844, SYT5, SEC14L6, CAPS, A1BG,
RNASEH2B, TSC22D2, HINFP, RP5-1198O20.5, MEIOC, C2orf92, KIN, ATP1B2, AKAP5, HMGB1P39, PCDHA9, ABHD13, IPO5P1, KCNJ5, SLC15A1, CCDC162P, ZNF829, TMEM116, C4orf36, LAIR1, GPM6B, ABHD18, RP11-551L14.4, EML6, RFFL,
LINS1, MDS2, ZNF969P, GYG2P1, RPS6KA5, MDM4, BSPRY, CA6, RP4-701O16.5, ANKUB1, AUTS2, EPHA1, ZNF568, NLRP12, RILPL2, SNX29P2, ZNF611, OR7D2, C2, WDR97, PAPOLG, ADCY2, ZBTB10, PTAFR, FUT2,
PDE6A, AC009060.1, ZNF716, CA14, FRMPD1, MAS1, MAPT, SLFN12L, PCDHGA10, GPR82, AC008914.1, ANKRD45, CFAP68, SAR1B, VASH2, TNRC6B, CCL22, TNRC6C, RP11-762H8.2, ENPP6, TRPM8, RHBG, TFAP4, ZNF571, PRXL2C,
ZNF506, EXPH5, NRDE2, MARVELD3, PDE4C, C15orf40, MPP7, RASGEF1B, NECTIN4-AS1, PCDHGA8, RASGRP4, GPM6A, WFDC1, RP1-76C18.1, C2orf81, AC110926.4, ATCAY, RO60, NUGGC, SPATA1, ABHD1, GPR83, ZNF540, EPC1, ATP1A4
